regulation of blood vessel endothelial cell migration (GO:0043535)
Homo sapiens, miEAA, GO Annotations indirect mature

microRNAs (141):
- hsa-miR-128-2-5p
- hsa-miR-218-5p
- hsa-miR-107
- hsa-miR-5787
- hsa-miR-6129
- hsa-miR-1343-5p
- hsa-miR-4514
- hsa-miR-6877-5p
- hsa-miR-6785-5p
- hsa-miR-4701-5p
- hsa-miR-4753-5p
- hsa-miR-4510
- hsa-miR-128-1-5p
- hsa-miR-302d-5p
- hsa-miR-30c-5p
- hsa-miR-19b-3p
- hsa-miR-342-5p
- hsa-miR-3622b-5p
- hsa-miR-1249-5p
- hsa-miR-27b-3p
- hsa-miR-6825-5p
- hsa-miR-2392
- hsa-miR-6873-3p
- hsa-miR-942-5p
- hsa-miR-4441
- hsa-miR-3150a-3p
- hsa-miR-548s
- hsa-miR-3175
- hsa-miR-4664-5p
- hsa-miR-4509
- hsa-miR-20a-3p
- hsa-miR-7110-5p
- hsa-miR-9-5p
- hsa-miR-193b-3p
- hsa-miR-1185-5p
- hsa-miR-1321
- hsa-miR-4435
- hsa-miR-5088-3p
- hsa-miR-1237-5p
- hsa-miR-370-3p
- hsa-miR-302c-5p
- hsa-miR-605-3p
- hsa-miR-4756-5p
- hsa-miR-939-5p
- hsa-miR-1224-5p
- hsa-miR-4684-5p
- hsa-miR-5187-5p
- hsa-miR-6721-5p
- hsa-miR-3679-5p
- hsa-miR-3120-5p
- hsa-miR-4526
- hsa-miR-6127
- hsa-miR-3675-5p
- hsa-miR-211-3p
- hsa-miR-4253
- hsa-miR-6773-5p
- hsa-miR-1227-5p
- hsa-miR-6732-5p
- hsa-miR-141-3p
- hsa-miR-4712-3p
- hsa-miR-6756-3p
- hsa-miR-19a-3p
- hsa-miR-5004-5p
- hsa-miR-6862-5p
- hsa-miR-3605-5p
- hsa-miR-4669
- hsa-miR-1255b-5p
- hsa-miR-514a-5p
- hsa-miR-335-5p
- hsa-miR-6846-5p
- hsa-miR-7110-3p
- hsa-miR-4739
- hsa-miR-6833-3p
- hsa-miR-6757-5p
- hsa-miR-491-5p
- hsa-miR-8063
- hsa-miR-6724-5p
- hsa-miR-7160-5p
- hsa-miR-186-5p
- hsa-miR-193a-3p
- hsa-miR-4744
- hsa-miR-1197
- hsa-miR-593-3p
- hsa-miR-4690-5p
- hsa-miR-5000-3p
- hsa-miR-6762-5p
- hsa-miR-27a-3p
- hsa-miR-4692
- hsa-miR-16-5p
- hsa-miR-4751
- hsa-miR-4728-5p
- hsa-miR-3127-3p
- hsa-miR-6818-3p
- hsa-miR-6845-5p
- hsa-miR-4474-5p
- hsa-miR-6808-5p
- hsa-miR-6883-5p
- hsa-miR-4488
- hsa-miR-588
- hsa-miR-940
- hsa-miR-92a-2-5p
- hsa-miR-6888-3p
- hsa-miR-6797-5p
- hsa-miR-6752-5p
- hsa-miR-34a-5p
- hsa-miR-10b-5p
- hsa-miR-149-3p
- hsa-miR-6817-3p
- hsa-miR-1255a
- hsa-miR-4697-5p
- hsa-miR-4270
- hsa-miR-4731-5p
- hsa-miR-302b-5p
- hsa-miR-3657
- hsa-miR-486-3p
- hsa-miR-6130
- hsa-miR-6754-5p
- hsa-miR-3133
- hsa-miR-4505
- hsa-miR-4436a
- hsa-miR-200a-3p
- hsa-let-7e-5p
- hsa-miR-6848-5p
- hsa-miR-4768-5p
- hsa-miR-6133
- hsa-miR-6763-5p
- hsa-miR-296-5p
- hsa-miR-32-5p
- hsa-miR-1286
- hsa-miR-888-3p
- hsa-miR-6842-5p
- hsa-miR-520d-3p
- hsa-miR-3660
- hsa-miR-1182
- hsa-miR-374a-5p
- hsa-miR-3187-3p
- hsa-miR-26b-5p
- hsa-miR-6895-3p
- hsa-miR-637
- hsa-miR-124-3p
- hsa-miR-6893-5p
